# Regulation of Cell-Cell Adhesion (GO:0022407)

Organism: Homo sapiens
Source: Enrichr library GO Biological Process 2026
Set type: genes annotated to a Gene Ontology biological process
Resource: http://www.geneontology.org/

Genes (48):
- ADA (adenosine deaminase)
- ADAM8 (ADAM metallopeptidase domain 8)
- AFDN (afadin, adherens junction formation factor)
- B4GALNT2 (beta-1,4-N-acetyl-galactosaminyltransferase 2 (SID blood group))
- CD24 (CD24 molecule)
- CD47 (CD47 molecule)
- CDH1 (cadherin 1)
- CEACAM1 (CEA cell adhesion molecule 1)
- CELSR2 (cadherin EGF LAG seven-pass G-type receptor 2)
- CITED2 (Cbp/p300 interacting transactivator with ED-rich tail 2)
- DPP4 (dipeptidyl peptidase 4)
- EFNA5 (ephrin A5)
- EPHA3 (EPH receptor A3)
- EPHA7 (EPH receptor A7)
- EPHB3 (EPH receptor B3)
- FERMT3 (FERM domain containing kindlin 3)
- FSTL3 (follistatin like 3)
- FUT3 (fucosyltransferase 3 (Lewis blood group))
- FUT4 (fucosyltransferase 4)
- FUT7 (fucosyltransferase 7)
- FUT9 (fucosyltransferase 9)
- GTPBP4 (GTP binding protein 4)
- HTN1 (histatin 1)
- JAG1 (jagged canonical Notch ligand 1)
- MAGI1 (membrane associated guanylate kinase, WW and PDZ domain containing 1)
- MDGA1 (MAM domain containing glycosylphosphatidylinositol anchor 1)
- MEGF10 (multiple EGF like domains 10)
- MINK1 (misshapen like kinase 1)
- MUC21 (mucin 21, cell surface associated)
- NF2 (NF2, moesin-ezrin-radixin like (MERLIN) tumor suppressor)
- NODAL (nodal growth differentiation factor)
- PKHD1 (PKHD1 ciliary IPT domain containing fibrocystin/polyductin)
- PKP1 (plakophilin 1)
- PKP3 (plakophilin 3)
- PODXL (podocalyxin like)
- PTK2 (protein tyrosine kinase 2)
- PTPRG (protein tyrosine phosphatase receptor type G)
- PTPRR (protein tyrosine phosphatase receptor type R)
- RAP1GAP (RAP1 GTPase activating protein)
- RNASE10 (ribonuclease A family member 10 (inactive))
- SFN (stratifin)
- SIRPG (signal regulatory protein gamma)
- SPINT2 (serine peptidase inhibitor, Kunitz type 2)
- SRC (SRC proto-oncogene, non-receptor tyrosine kinase)
- TENM3 (teneurin transmembrane protein 3)
- WNT1 (Wnt family member 1)
- YWHAG (tyrosine 3-monooxygenase/tryptophan 5-monooxygenase activation protein gamma)
- ZDHHC2 (zDHHC palmitoyltransferase 2)
